# aqp3

Organism: Homo sapiens
Source: Harmonizome dataset GeneRIF Biological Term Annotations
Set type: biological term
Association: gene-biological term associations from literature-supported statements describing functions of genes
Measurement: association by literature curation

aquaporin 3 (Gill blood group). This gene encodes the water channel protein aquaporin 3. Aquaporins are a family of small integral membrane proteins related to the major intrinsic protein, also known as aquaporin 0. Aquaporin 3 is localized at the basal lateral membranes of collecting duct cells in the kidney. In addition to its water channel function, aquaporin 3 has been found to facilitate the transport of nonionic small solutes such as urea and glycerol, but to a smaller degree. It has been suggested that water channels can be functionally heterogeneous and possess water and solute permeation mechanisms. [provided by RefSeq, Aug 2011] (NCBI Entrez Gene Database, 360)

Genes (21):
AQP2, CFTR, TNF, BCL2, AQP10, AQP5, TP63, AQP3, FOXA2, INS, ABCC2, PPARG, ARNT, AQP9, AQP1, AQP4, TGFB1, PPARA, GRIA3, MIR874, SIRT1
